Compound: LAPACHOL
Species: Homo sapiens
Database: Probes & Drugs

Targets (18):
- TP53 (tumor protein p53): biochemical pActivity 5.6
- FBXO3 (F-box protein 3): biochemical pActivity 5.85
- MEN1 (menin 1): biochemical pActivity 4.65
- GPR35 (G protein-coupled receptor 35): cellular pActivity 5.33
- CDC25A (cell division cycle 25A): biochemical pActivity 4.48
- ALDH1A1 (aldehyde dehydrogenase 1 family member A1): biochemical pActivity 4.55
- DHODH (dihydroorotate dehydrogenase (quinone)): biochemical pActivity 7.0
- CYP3A4 (cytochrome P450 family 3 subfamily A member 4): biochemical pActivity 4.6
- RHODESAIN: covalent; biochemical pActivity 4.24
- RPS6KA3 (ribosomal protein S6 kinase A3): biochemical pActivity 5.7
- KMT2A (lysine methyltransferase 2A): biochemical pActivity 4.65
- CDC25B (cell division cycle 25B): biochemical pActivity 4.37
- SMN1 (survival of motor neuron 1, telomeric): biochemical pActivity 5.45
- GLO1 (glyoxalase I): biochemical pActivity 4.43
- KDM4E (lysine demethylase 4E): biochemical pActivity 4.55
- RORC (RAR related orphan receptor C): biochemical pActivity 4.97
- PKM (pyruvate kinase M1/2): biochemical pActivity 5.85
- MAPT (microtubule associated protein tau): biochemical pActivity 4.7
